PIK3R5 (Homo sapiens): relations recorded in curated interaction databases

PIK3R5 interacts with ADAMTS2 (IntAct) [PMID 18230642, 18624398]; APP (BioGRID) [PMID 21832049]; ATF2 (BIND) [PMID 15546613]; BCL6 (BIND) [PMID 15531890, 15577913]; CFTR (IntAct) [PMID 35156780]; CTNNB1 (BIND) [PMID 15304487]; CXCL2 (IntAct) [PMID 18230642, 18624398]; CYP4A11 (IntAct) [PMID 18230642, 18624398]; E2F1 (BIND) [PMID 10766737, 11799066, 11799067]; E2F2 (BIND) [PMID 10766737]; E2F3 (BIND) [PMID 10766737]; E2F4 (BIND) [PMID 10766737, 11799066, 11799067, 15525513, 15782160]; ESR1 (BIND) [PMID 15304487]; ETS2 (BIND) [PMID 12637547]; JUN (BIND) [PMID 15546613]; MBD2 (BIND) [PMID 14633992]; NCOA3 (BIND) [PMID 15788656]; NCOR1 (BIND) [PMID 15531890, 15788656]; NCOR2 (BIND) [PMID 15531890]; PIK3CG (IntAct/BioGRID/HPRD) [PMID 12507995, 16476736, 25241761]; RBL2 (BIND) [PMID 10766737, 15525513, 15861133]; SDHB (IntAct/BioGRID) [PMID 18230642, 18624398]; SNX9 (BioGRID) [PMID 17242350]; SRC (BIND) [PMID 15788656]; TAF1 (BIND) [PMID 15988478].
PIK3R5 interacts with TTR (IntAct) [PMID 18230642, 18624398].
PIK3R5 is in a complex with PIK3CG (IntAct) [PMID 10358071, 14681455, 20379207, 24587488].